# PMC10363146-41598 2023 38681 MOESM1 ESM.pdf-347-ZNF484 ZNF484

Organism: Homo sapiens
Source: Enrichr library Rummagene transcription factors
Set type: gene sets mined from supplementary tables of open-access papers
Resource: https://rummagene.com/

Genes (26):
- ABCC9 (ATP binding cassette subfamily C member 9)
- ATP13A3 (ATPase 13A3)
- CLDND1 (claudin domain containing 1)
- CNIH1 (cornichon family member 1)
- DPAGT1 (dolichyl-phosphate N-acetylglucosaminephosphotransferase 1)
- EAF1 (ELL associated factor 1)
- EGR3 (early growth response 3)
- EIF3H (eukaryotic translation initiation factor 3 subunit H)
- ERO1A (endoplasmic reticulum oxidoreductase 1 alpha)
- HILPDA (hypoxia inducible lipid droplet associated)
- HIVEP2 (HIVEP zinc finger 2)
- IPO4 (importin 4)
- MIMS1 (mitochondrial inner membrane structural 1)
- MPIG6B (megakaryocyte and platelet inhibitory receptor G6b)
- MTDH (metadherin)
- MXD1 (MAX dimerization protein 1)
- NSMAF (neutral sphingomyelinase activation associated factor)
- PANX1 (pannexin 1)
- POU4F2 (POU class 4 homeobox 2)
- PYGL (glycogen phosphorylase L)
- RBM12 (RNA binding motif protein 12)
- RBM15 (RNA binding motif protein 15)
- SNX31 (sorting nexin 31)
- SPIDR (scaffold protein involved in DNA repair)
- TATDN1 (TatD DNase domain containing 1)
- TIMP4 (TIMP metallopeptidase inhibitor 4)

Study: PMC10363146
